Gene set: PMC4878678 F1
Species: Homo sapiens
Database: Enrichr library PFOCR Pathways 2023
Study: PMC4878678
Set type: genes read from a pathway figure of a published paper
Resource: https://pfocr.wikipathways.org/

Genes (13):
DAXX EGFR TAB2 MKKS JUN FAS MAX JUND TRAF2 ATF2 CD14 GCK ECSIT
